Organism: Homo sapiens
Source: Human Phenotype Ontology gene annotations

Genes with this phenotype in their diseases (76):
- IMPG2 (interphotoreceptor matrix proteoglycan 2): vitelliform macular dystrophy 5 (OMIM:616152)
- CFAP410 (cilia and flagella associated protein 410): Retinal Dystrophy with or without Macular Staphyloma (OMIM:617547); Cone rod dystrophy (ORPHA:1872, frequent)
- CACNA1F (calcium voltage-gated channel subunit alpha1 F): X-linked cone-rod dystrophy 3 (OMIM:300476); Cone rod dystrophy (ORPHA:1872, frequent)
- SAMD7 (sterile alpha motif domain containing 7): macular dystrophy with or without cone dysfunction (OMIM:620762, 1/8)
- RP2 (RP2 activator of ARL3 GTPase): retinitis pigmentosa 2 (OMIM:312600, 13/25)
- RTN4IP1 (reticulon 4 interacting protein 1): optic atrophy 10 with or without ataxia, impaired intellectual development, and seizures (OMIM:616732, 2/5)
- RLBP1 (retinaldehyde binding protein 1): Retinitis punctata albescens (ORPHA:52427, frequent); Bothnia retinal dystrophy (ORPHA:85128, occasional); Newfoundland cone-rod dystrophy (OMIM:607476, 6/26)
- PDE6H (phosphodiesterase 6H): Achromatopsia (ORPHA:49382, frequent)
- ELOVL4 (ELOVL fatty acid elongase 4): Stargardt disease (ORPHA:827, very frequent)
- MT-ND4 (mitochondrially encoded NADH dehydrogenase 4): Leber hereditary optic neuropathy (ORPHA:104, frequent)
- ADAM9 (ADAM metallopeptidase domain 9): Cone rod dystrophy (ORPHA:1872, frequent)
- RIMS1 (regulating synaptic membrane exocytosis 1): Cone rod dystrophy (ORPHA:1872, frequent)
- CNGA3 (cyclic nucleotide gated channel subunit alpha 3): Cone rod dystrophy (ORPHA:1872, frequent); Achromatopsia (ORPHA:49382, frequent)
- UBAP1L (ubiquitin associated protein 1 like): Zeitz-Han retinal dystrophy (OMIM:621558, 2/2); Cone rod dystrophy (ORPHA:1872, frequent)
- RPGRIP1 (RPGR interacting protein 1): Cone rod dystrophy (ORPHA:1872, frequent)
- MT-CO1 (mitochondrially encoded cytochrome c oxidase I): Leber hereditary optic neuropathy (ORPHA:104, frequent)
- CLN3 (CLN3 lysosomal/endosomal transmembrane protein, battenin): retinitis pigmentosa 101 (OMIM:621548, 3/9)
- TMEM126A (transmembrane protein 126A): autosomal recessive optic atrophy, OPA7 type (OMIM:612989)
- GUCA1A (guanylate cyclase activator 1A): Cone rod dystrophy (ORPHA:1872, frequent)
- PROM1 (prominin 1): retinal macular dystrophy type 2 (OMIM:608051); Stargardt disease (ORPHA:827, very frequent); Cone rod dystrophy (ORPHA:1872, frequent); 1 more
- DNM1L (dynamin 1L): optic atrophy 5 (OMIM:610708, 3/4); Autosomal dominant optic atrophy, classic form (ORPHA:98673, occasional)
- FSD1L (fibronectin type III and SPRY domain containing 1 like): Cone rod dystrophy (ORPHA:1872, frequent)
- TTLL5 (tubulin tyrosine ligase like 5): Cone rod dystrophy (ORPHA:1872, frequent)
- MT-ND4L (mitochondrially encoded NADH 4L dehydrogenase): Leber hereditary optic neuropathy (ORPHA:104, frequent)
- CYP1B1 (cytochrome P450 family 1 subfamily B member 1): Juvenile glaucoma (ORPHA:98977, very rare)
- MCAT (malonyl-CoA-acyl carrier protein transacylase): optic atrophy 15 (OMIM:620583, 1/1)
- RPGR (retinitis pigmentosa GTPase regulator): Cone rod dystrophy (ORPHA:1872, frequent); Achromatopsia (ORPHA:49382, frequent)
- MT-ND5 (mitochondrially encoded NADH dehydrogenase 5): Leber hereditary optic neuropathy (ORPHA:104, frequent)
- RHO (rhodopsin): Retinitis punctata albescens (ORPHA:52427, frequent)
- PDE6C (phosphodiesterase 6C): Achromatopsia (ORPHA:49382, frequent)
- POC1B (POC1 centriolar protein B): Cone rod dystrophy (ORPHA:1872, frequent); cone-rod dystrophy 20 (OMIM:615973, 4/4)
- OPA3 (outer mitochondrial membrane lipid metabolism regulator OPA3): Autosomal dominant optic atrophy and cataract (ORPHA:67036, frequent)
- HGSNAT (heparan-alpha-glucosaminide N-acetyltransferase): retinitis pigmentosa 73 (OMIM:616544, 1/6)
- OPN1LW (opsin 1, long wave sensitive): Cone rod dystrophy (ORPHA:1872, frequent)
- GNAT2 (G protein subunit alpha transducin 2): Achromatopsia (ORPHA:49382, frequent)
- PPIB (peptidylprolyl isomerase B): Autosomal dominant optic atrophy, classic form (ORPHA:98673, occasional)
- MT-ND6 (mitochondrially encoded NADH dehydrogenase 6): Leber hereditary optic neuropathy (ORPHA:104, frequent)
- DRAM2 (DNA damage regulated autophagy modulator 2): Cone rod dystrophy (ORPHA:1872, frequent)
- NMNAT1 (nicotinamide nucleotide adenylyltransferase 1): Cone rod dystrophy (ORPHA:1872, frequent)
- RAX2 (retina and anterior neural fold homeobox 2): Cone rod dystrophy (ORPHA:1872, frequent)
- MFSD8 (major facilitator superfamily domain containing 8): macular dystrophy with central cone involvement (OMIM:616170, 6/6); Cone rod dystrophy (ORPHA:1872, frequent)
- ITM2B (integral membrane protein 2B): retinal dystrophy with inner retinal dysfunction and ganglion cell anomalies (OMIM:616079, 8/9)
- RAB28 (RAB28, member RAS oncogene family): Cone rod dystrophy (ORPHA:1872, frequent); cone-rod dystrophy 18 (OMIM:615374, 1/3)
- ATF6 (activating transcription factor 6): Cone rod dystrophy (ORPHA:1872, frequent); Achromatopsia (ORPHA:49382, frequent); achromatopsia 7 (OMIM:616517, 2/6)
- TLCD3B (TLC domain containing 3B): Cone rod dystrophy (ORPHA:1872, frequent)
- CRX (cone-rod homeobox): Cone rod dystrophy (ORPHA:1872, frequent); cone-rod dystrophy 2 (OMIM:120970)
- UNC119 (unc-119 lipid binding chaperone): Cone rod dystrophy (ORPHA:1872, frequent)
- CDHR1 (cadherin related family member 1): Cone rod dystrophy (ORPHA:1872, frequent)
- MT-CO3 (mitochondrially encoded cytochrome c oxidase III): Leber hereditary optic neuropathy (ORPHA:104, frequent)
- CACNA2D4 (calcium voltage-gated channel auxiliary subunit alpha2delta 4): Cone rod dystrophy (ORPHA:1872, frequent)
- MTRFR (mitochondrial translation release factor in rescue): hereditary spastic paraplegia 55 (OMIM:615035, 2/2)
- MECR (mitochondrial trans-2-enoyl-CoA reductase): Optic Atrophy 16 (OMIM:620629, 2/2)
- SEMA4A (semaphorin 4A): Cone rod dystrophy (ORPHA:1872, frequent)
- MT-ND1 (mitochondrially encoded NADH dehydrogenase 1): Leber hereditary optic neuropathy (ORPHA:104, frequent)
- CYP4V2 (cytochrome P450 family 4 subfamily V member 2): Bietti crystalline dystrophy (ORPHA:41751, occasional)
- EFEMP1 (EGF-like fibulin extracellular matrix protein 1): Juvenile glaucoma (ORPHA:98977, very rare)
- GUCY2D (guanylate cyclase 2D, retinal): Cone rod dystrophy (ORPHA:1872, frequent)
- PRPH2 (peripherin 2): Stargardt disease (ORPHA:827, very frequent); Retinitis punctata albescens (ORPHA:52427, frequent); Cone rod dystrophy (ORPHA:1872, frequent)
- AIPL1 (AIP like 1 HSP90 co-chaperone): Cone rod dystrophy (ORPHA:1872, frequent)
- NDUFS2 (NADH:ubiquinone oxidoreductase core subunit S2): Leber hereditary optic neuropathy (ORPHA:104, frequent)
- CFAP418 (cilia and flagella associated protein 418): Cone rod dystrophy (ORPHA:1872, frequent)
- MT-ND2 (mitochondrially encoded NADH dehydrogenase 2): Leber hereditary optic neuropathy (ORPHA:104, frequent)
- MFN2 (mitofusin 2): neuropathy, hereditary motor and sensory, type 6A (OMIM:601152)
- OPN1MW (opsin 1, medium wave sensitive): Cone rod dystrophy (ORPHA:1872, frequent)
- MT-ATP6 (mitochondrially encoded ATP synthase 6): Leber hereditary optic neuropathy (ORPHA:104, frequent)
- DNAJC30 (DnaJ heat shock protein family (Hsp40) member C30): Leber hereditary optic neuropathy (ORPHA:104, frequent)
- PITPNM3 (PITPNM family member 3): cone-rod dystrophy 5 (OMIM:600977); Cone rod dystrophy (ORPHA:1872, frequent)
- CNGB3 (cyclic nucleotide gated channel subunit beta 3): Stargardt disease (ORPHA:827, very frequent); Achromatopsia (ORPHA:49382, frequent)
- MT-CYB (mitochondrially encoded cytochrome b): Leber hereditary optic neuropathy (ORPHA:104, frequent)
- OPA1 (OPA1 mitochondrial dynamin like GTPase): autosomal dominant optic atrophy, classic form (OMIM:165500); optic atrophy with or without deafness, ophthalmoplegia, myopathy, ataxia, and neuropathy (OMIM:125250, 1/1); Autosomal dominant optic atrophy, classic form (ORPHA:98673, occasional)
- RBP3 (retinol binding protein 3): retinitis pigmentosa 66 (OMIM:615233, 2/2)
- ABCA4 (ATP binding cassette subfamily A member 4): Stargardt disease (ORPHA:827, very frequent); Cone rod dystrophy (ORPHA:1872, frequent); cone-rod dystrophy 3 (OMIM:604116, 17/28)
- RDH5 (retinol dehydrogenase 5): Retinitis punctata albescens (ORPHA:52427, frequent)
- TIMM8A (translocase of inner mitochondrial membrane 8A): Mohr-Tranebjaerg syndrome (ORPHA:52368, occasional)
- MYOC (myocilin): Juvenile glaucoma (ORPHA:98977, very rare)
- FDXR (ferredoxin reductase): Optic atrophy-ataxia-peripheral neuropathy-global developmental delay syndrome (ORPHA:543470, occasional); multiple mitochondrial dysfunctions syndrome 9B (OMIM:620887, 1/1)

Phenotype: Central scotoma
An area of depressed vision located at the point of fixation and that interferes with central vision.
Identifier: HP:0000603
Synonyms: Central blind spot; Central scotomata
Parent terms: is a Scotoma
